FGR (FGR proto-oncogene, Src family tyrosine kinase)
Homo sapiens, KEA3, BioGRID 2021 library

Content: binding partners from BioGRID

Interacting proteins (75):
SYK, HSP90AB1, COPA, DAB2, CDC37, EFTUD2, IKBKG, CCT3, CORO1C, SLC25A22, PRPS1, CAD, KIF14, DOK1, RPL23, CDK1, LYN, CCT7, ATAD3A, FASLG, CCR3, HNRNPC, ERBB3, CDK9, EGFR,
FKBP5, KHDRBS1, HNRNPA2B1, CDK14, CCT2, HSP90AB2P, CDK18, CCT6A, FLT3, TPI1, SLC25A18, RANBP10, WAS, ACTB, PGAM5, SMURF1, TCP1, HEXIM1, HCLS1, MET, QPCT, NR1I2, CCT4, HNRNPCL1, LARP7,
HSP90AA1, CD24, FXR1, HSP90AB3P, PRPSAP1, PTK2, ANXA5, YES1, CCT5, STAT3, ERBB2, SH3KBP1, FGR, HNRNPA3, SLAMF1, AR, CCT8, ERBB4, GSTO1, SKAP2, BAG2, KIT, PRPS2, HSPB1, CBL
